cystine:glutamate antiporter activity
Macaca mulatta, Gene Ontology annotations

Enables the transfer of a solute or solutes from one side of a membrane to the other according to the reaction: cystine(out) + glutamate(in) = cystine(in) + glutamate(out).

Identifier: GO:0015327
Parent terms: is a sulfur amino acid transmembrane transporter activity; is a L-glutamate transmembrane transporter activity; is a antiporter activity; is a modified amino acid transmembrane transporter activity
Aspect: molecular function
Evidence codes: IBA biological aspect of ancestor; IEA electronic annotation

Genes annotated directly (1):
- SLC7A11 (solute carrier family 7 member 11): enables, IBA; IEA
